Organism: Schizosaccharomyces pombe
Source: Gene Ontology annotations
Aspect: molecular function
Evidence codes: IDA direct assay

Genes annotated directly (1):
- myo2 (myosin II heavy chain myo2): enables, IDA PMID:15504913

GO term: calcium-dependent ATPase activity
Catalysis of the reaction: ATP + H2O = ADP + phosphate. This reaction requires the presence of calcium ion (Ca2+).
Identifier: GO:0030899
Parent terms: is a ATP-dependent activity
